Organism: Homo sapiens
Source: Harmonizome dataset HMDB Metabolites of Enzymes
Set type: metabolite
Association: protein-metabolite associations by manual literature curation
Measurement: association by literature curation

Genes (34):
LIPA CETP SLC27A1 APOC3 CPT2 P4HB APOA1 LPL CEL LIPF MOGAT1 MOGAT3 DGAT2 PNPLA4 MGLL MTTP CPT1A LIPG LIPE PNLIPRP1 APOA5 APOB CD36 LIPC PNLIP
APOA4 PNLIPRP2 CPT1B APOE CES1 PNPLA3 PLB1 MOGAT2 DGAT1

Set: TG(20:0/22:5(7Z,10Z,13Z,16Z,19Z)/22:4(7Z,10Z,13Z,16Z))
Link: http://www.hmdb.ca/metabolites/HMDB46196
